nucleoside binding
Homo sapiens, miEAA, miRPathDB GO Molecular function mature

microRNAs (15):
hsa-miR-1233-5p, hsa-miR-1343-5p, hsa-miR-155-5p, hsa-miR-181c-3p, hsa-miR-186-5p, hsa-miR-18a-5p, hsa-miR-2115-3p, hsa-miR-214-3p, hsa-miR-3677-3p, hsa-miR-4520-3p, hsa-miR-4633-3p, hsa-miR-6500-5p, hsa-miR-6774-3p, hsa-miR-6881-5p, hsa-miR-939-5p
